Gene set: capecitabine
Species: Homo sapiens
Database: Harmonizome dataset GeneRIF Biological Term Annotations
Set type: biological term
Association: gene-biological term associations from literature-supported statements describing functions of genes
Measurement: association by literature curation

Genes (15):
ERBB3, TYMS, ERBB2, TYMP, ERCC2, KRAS, AFP, DPYD, TUBB3, MSH2, TGFA, CES2, MTOR, EGFR, CCND1
